Organism: Mus musculus
Source: miEAA, NPInter mature

microRNAs (8):
mmu-miR-186-3p, mmu-miR-1928, mmu-miR-221-3p, mmu-miR-222-3p, mmu-miR-291a-3p, mmu-miR-291b-3p, mmu-miR-539-3p, mmu-miR-704

microRNA set: Bnip3
